Plesiomonas shigelloides: curated Gene Ontology annotations
Source: UniProt-GOA
Evidence codes: EXP inferred from experiment

UDP-N-acetylglucosamine 4-epimerase activity (molecular function, GO:0003974)
- wbgU (UDP-N-acetylglucosamine 4-epimerase): enables, EXP PMID:21810411; enables, EXP PMID:12484781
